Organism: Homo sapiens
Source: miEAA, NPInter precursor

microRNAs (1):
hsa-mir-30c-1

microRNA set: RPS3
